pyrimidine nucleotide-sugar transmembrane transport
Xenopus laevis, Gene Ontology annotations

The process in which a pyrimidine nucleotide-sugar is transported across a membrane. Pyrimidine nucleotide-sugars are pyrimidine nucleotides in glycosidic linkage with a monosaccharide or monosaccharide derivative.

Identifier: GO:0090481
Synonyms: pyrimidine nucleotide-sugar membrane transport
Parent terms: is a nucleotide-sugar transmembrane transport
Child terms with annotated genes: UDP-N-acetylglucosamine transmembrane transport (1)
Aspect: biological process
Evidence codes: IEA electronic annotation

Genes annotated directly: acts upstream of or within, IEA (10):
- slc35a1.L (solute carrier family 35 (CMP-sialic acid transporter), member A1 L homeolog)
- slc35a1.S (solute carrier family 35 (CMP-sialic acid transporter), member A1 S homeolog)
- slc35a2.L (solute carrier family 35 member A2 L homeolog)
- slc35a2.S (solute carrier family 35 member A2 S homeolog)
- slc35a3.2.L (solute carrier family 35 (UDP-N-acetylglucosamine (UDP-GlcNAc) transporter), member A3, gene 2 L homeolog)
- slc35a3.2.S (solute carrier family 35 (UDP-N-acetylglucosamine (UDP-GlcNAc) transporter), member A3, gene 2 S homeolog)
- slc35a3.L (solute carrier family 35 (UDP-N-acetylglucosamine (UDP-GlcNAc) transporter), member A3, gene 1 L homeolog)
- slc35a4.S (solute carrier family 35 member A4 S homeolog)
- slc35a5.L (solute carrier family 35 member A5 L homeolog)
- slc35a5.S (solute carrier family 35 member A5 S homeolog)

Further genes annotated to more specific terms (1):
slc35d4.L
